Organism: Homo sapiens
Source: Harmonizome dataset CCLE Cell Line Gene CNV Profiles
Set type: cell line
Association: gene-cell line associations by copy number variation of gene across cell lines
Measurement: copy number variation by microarray

High copy number (1366):
PRMT2, HSF2BP, SENCR, FLI1, NFRKB, KCNJ1, APLP2, KCNJ5-AS1, TMEM45B, ADAMTS15, ADAMTS8, SNX19, ZBTB44, ST14, KCNJ5, PRDM10-DT, TP53AIP1, ARHGAP32, HYLS1, PUS3, DDX25, PATE4, STT3A, ACRV1, PATE1,
PATE2, CHEK1, EI24, PATE3, FEZ1, CDON, KIRREL3-AS2, BARX2, ANKRD36, ZEB2, ZNF707, MIR3167, KIRREL3-AS3, MIR100, MIRLET7A2, BLID, MIR125B1, MIR100HG, DCPS, FOXRED1, TIRAP, SIRAL1, SRPRA, GSEC, RPUSD4,
LINC00317, SORL1, LINC00308, OR8A1, OR8B12, SIAE, FYRD1, PANX3, SPA17, MSANTD2, ESAM, NRGN, VSIG2, OR8D1, VWA5A, OR8B4, OR8G5, OR8G1, OR8B2, OR8B3, OR8B8, OR10G4, OR10G9, OR10G8, OR8D2,
OR10G7, CCDC15, HEPN1, HEPACAM, ROBO3, ROBO4, TMEM218, OR10S1, OR6M1, TMEM225, OR4D5, OR6T1, OR6X1, OR8D4, OR8G2P, LINC00161, ADAMTS1, GRIK1-AS1, KRTAP7-1, ADAMTS5, MIR4759, ATP5PF, JAM2, GABPA, LINC00314,
KRTAP24-1, KRTAP25-1, LINC00307, CLDN8, KRTAP19-8, CLDN17, KRTAP26-1, LINC00113, MIR4327, KRTAP13-2, KRTAP27-1, KRTAP23-1, KRTAP13-1, KRTAP8-1, KRTAP13-4, KRTAP13-3, KRTAP15-1, EPCIP, KRTAP19-2, KRTAP19-3, KRTAP19-1, KRTAP19-6, KRTAP19-4, KRTAP19-5, KRTAP20-3,
KRTAP19-7, CFAP298, KRTAP20-2, TCP10L, KRTAP11-1, KRTAP20-4, KRTAP21-3, KRTAP21-2, KRTAP6-3, KRTAP20-1, KRTAP21-1, KRTAP22-1, KRTAP22-2, KRTAP6-2, KRTAP6-1, SYNJ1, MIR155HG, MRAP, SNORA80A, URB1-DT, URB1, LINC00158, LINC00159, EVA1C, MIR155,
LINC00515, OLIG2, PAXBP1-AS1, LINC01548, MIS18A, OLIG1, LOC339622, IFNAR2, TMEM50B, IFNGR2, GART, DNAJC28, IFNAR1, IL10RB-DT, CRYZL1, SON, SCAF4, SOD1, DONSON, APP, LINC01426, MRPL39, LINC00649, SLC5A3, ATP5PO,
LINC00160, CLIC6, LINC00310, MRPS6, ACSBG2, MLLT1, SMIM11, KCNE2, RCAN1, RUNX1-IT1, MIR802, PRDM10, SNORD61, RBMX, YBEY, C21orf58, DIP2A-IT1, PCNT, LOC100506422, S100B, PLIN2, MIR3152, RRAGA, SCARNA8, SAXO1,
HAUS6, ADAMTSL1, CNTLN, SH3GL2, D21S2088E, RRP1, LOC284837, CSTB, RRP1B, PDXK, TUSC1, CDC37, MIR1181, PDE4A, TEKTL1, HACL2, SYDE1, CASP14, OR1I1, MCM3AP-AS1, LSS, MCM3AP, SC5D, RUNX1, ST3GAL4,
TBCEL, PKNOX2, LINC00320, LURAP1L, TYRP1, MPDZ, ICOSLG, PFKL, AIRE, DNMT3L, CFAP410, QTMAN, SPATC1L, FTCD, TRAPPC10, PWP2, GATD3, ASIP, DIP2A, TIAM1, KRTAP10-3, KRTAP10-2, KRTAP10-1, TSPEAR-AS2, LRRC3,
LRRC3-DT, KRTAP10-8, KRTAP10-5, KRTAP10-4, KRTAP12-1, KRTAP12-2, KRTAP10-7, KRTAP12-3, KRTAP12-4, PICSAR, LINC00163, KRTAP10-9, KRTAP10-11, SSR4P1, KRTAP10-12, UBE2G2, SUMO3, PTTG1IP, KRTAP10-10, COL6A1, RWDD2B, LTN1, HEMK2, USP16, CCT8,
MAP3K7CL, BACH1, LINC00189, EPCIP-AS1, PAXBP1, CYYR1, ITSN1, KCNE1, CATSPER2, LINC00900, NDUFV3, PKNOX1, CBS, WDR4, U2AF1, CBR1, SETD4, CBR3, CRYAA, PDE9A, COL6A2, OR7C2, SLC1A6, SNAPC3, PSIP1,
CCDC171, TTC39B, CER1, LOC389705, FREM1, LINC00583, AGPAT3, CKMT1B, STRC, PUM3, DACH1, DMAC1, MIR101-2, RCL1, AK3, CDC37L1, UHRF2, IL33, TPD52L3, RIPK4, LINC00479, LINC00111, LINC00112, LINC00319, LINC00313,
RANBP6, MIR4665, THY1, C1QTNF5, RNF26, MFRP, USP2-AS1, USP2, LOC100129027, MCAM, NECTIN1, APOA5, TMPRSS13, FXYD6, FXYD2, FXYD6-FXYD2, UMODL1-AS1, ZNF295-AS1, ZBTB21, BACE1-AS, APOA4, BACE1, SIK3-IT1, SLC37A2, APOC3,
APOA1, CEP164, SIK1, RNF214, PCSK7, TAGLN, LOC100652768, SIDT2, ABCG1, TFF3, CLDN14, DOP1B, MORC3, CHAF1B, LINC01235, INSL6, NCAM2, FAM3B, MX1, MX2, BACE2, PLAC4, MIR3197, DSCAM-IT1, LINC00323,
MIR4760, DSCAM-AS1, NFIB, RLN1, INSL4, BRD10, ERMP1, MLANA, RLN2, PDCD1LG2, CD274, RIC1, UBASH3A, TECTA, TFF2, TMPRSS3, SLC37A1, TFF1, RSPH1, PCP4, AHCY, GRIK1, GRIK1-AS2, POFUT2, LOC642852,
ADARB1, KRTAP10-6, LINC01547, SLX9, TRPM2, ITGB2, ITGB2-AS1, TRPC4AP, TOPORS, TZMP1, RIGI, ACO1, ZNF121, ZNF812P, ZNF561, ZNF561-AS1, ZNF562, CBR3-AS1, BNC2, ZDHHC21, COL18A1-AS2, COL18A1-AS1, PRDM15, C2CD2, PLPP6,
SPATA6L, CADM1, ITCH, RPL23AP7, KIRREL3, GLIS3, NDUFB6, TAF1L, CATSPERD, JAK2, MIR491, MIR4474, NLRX1, ABCG4, NHERF4, DRC12, VPS11, HMBS, H2AX, C2CD2L, HINFP, DPAGT1, HYOU1, SLC37A4, CBL,
MIR3656, TRAPPC4, RPS25, RPL23AP64, MIR4492, UPK2, CXCR5, BCL9L, TRIM29, TSPEAR, BUD13, ZPR1, DSCAML1, MIR4493, BSX, LOC341056, HSPA8, CLMP, GRAMD1B, DSCR9, VPS26C, RIPPLY3, PIGP, SIM2, MPZL3,
MPZL2, SCN2B, JAML, CD3E, CD3D, UBE4A, CD3G, ATP5MG, SCN3B, SCN4B, ZNF202, DSCAM, PLGRKT, ZNF560, IGSF5, B3GALT5, PCBP3, HLCS, ZNF426, SHFL, RDH8, COL5A3, C3P1, FBXL12, ZNF846,
UBL5, PIN1, OLFM2, IL10RB, ETS1, RPS6, ACER2, SLC1A1, SLC24A2, OPCML, MIR4473, MLLT3, LMCD1, GRIK4, TREH, PHLDB1, DDX6, LCA5L, SH3BGR, GET1, B3GALT5-AS1, IFT46, ARCN1, DYRK1A, JHY,
UBASH3B, LOC100131626, KEAP1, S1PR5, MIR4322, EIF3G, DNMT1, S1PR2, SNORD105, SNORD105B, P2RY11, PPAN-P2RY11, PPAN, ANGPTL6, DENND4C, PAFAH1B2, SPC24, SMARCA4, MRPL4, ICAM1, ZGLP1, TYK2, ICAM5, ICAM4, FDX2,
RAVER1, ICAM3, TLCD5, POU2F3, LOC649133, CCND2, BRWD1-AS1, PSMG1, HMGN1, ARHGEF12, TMPRSS4, IL10RA, KCNJ6, KCNJ15, DSCR10, LINC00114, CRTAM, CAAP1, CENATAC, FOXR1, TTC3, SIK3, TTC36, BAGE4, BAGE2,
BAGE3, TMEM25, ETS2, CKMT1A, BRWD1, LOC100133286, SLC9A1, LDLR, ZNF833P, OAF, RPA2, HUNK, DSCR8, DSCR4, SMIM35, NDUFB7, MIR639, DNAJB1, CLEC17A, TECR, SFN, PIGV, ZDHHC18, ARID1A, KMT2A,
FAM76A, IFI6, PPP1R8, SCARNA1, STX12, GPATCH3, GPN2, PTAFR, BCL11B, RNU11, GMEB1, GIPC1, PTGER1, GLIS3-AS1, SAMD1, PRKACA, LOC113230, SNORD99, SNORA61, SNHG12, SNORA16A, SNORA44, RAB42, OR7C1, NR0B2,
ZNF333, TAF12, NUDC, KDF1, FGR, MED18, SMPDL3B, PHACTR4, XKR8, ANGPTL8, KANK2, THEMIS2, DOCK6, OR7A17, DNAJC8, YTHDF2, TRNAU1AP, ASF1B, PKN1, ADGRL1, LOC100507373, TRNP1, TENT5B, RFX3, SNHG3,
RCC1, TMEM200B, SRSF4, EPB41, ATP5IF1, SESN2, PALM3, IL27RA, OR7A5, OR7A10, ADGRE2, ZNF823, MIR1976, RPS6KA1, HMGN2, AHDC1, TMPRSS2, RUNX3, EYA3, OPRD1, PTPRD, ADGRE5, IGSF9B, MIR4697, KCNV2,
PTPRU, WDTC1, MECR, RPL21P28, HTR1D, ID3, E2F2, CLIC4, RPL11, ELOA, HNRNPR, ELOA-AS1, GALE, LYPLA2, HMGCL, PITHD1, FUCA1, MDS2, MIR378F, CNR2, PDIK1L, LOC646471, MTFR1L, SELENON, PAQR7,
AUNIP, SLC30A2, TRIM63, LDLRAP1, MIR3917, EXTL1, STMN1, MAN1C1, PAFAH2, DHDDS, LIN28A, VLDLR, VLDLR-AS1, LOC644961, GLDC, SPATA19, TCEA3, ASAP3, NIPAL3, RCAN3AS, IL22RA1, RCAN3, IFNLR1, STPG1, ZNF436-AS1,
GRHL3, ZNF436, LOC284632, MIR4684, EPHA8, C1QB, C1QC, C1QA, MIR4253, TEX46, MIR3115, EPHB2, KDM1A, LUZP1, B3GAT1, B3GAT1-DT, FAM110D, ZNF593, CNKSR1, CATSPER4, SH3BGRL3, CEP85, MATN1-AS1, MATN1, ALPL,
WWOX, TPTE, SRRM1, LOC100128239, THYN1, ACAD8, JAM3, NCAPD3, CD52, UBXN11, MACO1, CRYBG2, ZNF683, SYF2, FCN3, SYTL1, CD164L2, MAP3K6, TMEM222, GPR3, SLC19A1, ADGRE3, UMODL1, WNT4, ZBTB40,
SRSF10, PNRC2, MIR4420, LAPTM5, RAP1GAP, SMARCA2, USP48, LOC100506801, VPS26B, ECE1, DDX39A, MYOM3, NOTCH3, PEF1, COL16A1, LDC1P, NCMAP, MIR548AC, GLB1L3, SDC3, MLLT10P1, FAM43B, CAMK2N1, MUL1, LINC01141,
HP1BP3, SH2D5, KIF17, PINK1, DDOST, PLA2G2F, SERINC2, ADAM3A, SNORD103C, SNORD103B, SNORD103A, LINC01226, KDM4C, TINAGL1, HCRTR1, RHCE, ALG6, DLEU2L, ITGB3BP, EIF4G3, MIR4254, NKAIN1, PGM1, SNRNP40, PLA2G2D,
PLA2G2E, OTUD3, PLA2G2A, PLA2G5, SLC35D1, LDLRAD2, FOXD3, LINC00466, ZCCHC17, FAM229A, MARCKSL1, TSSK3, IL23R, BSDC1, IL12RB2, PADI4, SERBP1, PADI6, LCK, RCC2, VWA5B1, MIR4422, PLA2G2C, UBXN10, PIN1P1,
C1orf141, TTI1, FABP3, MAP1LC3A, MIR644A, DYNLRB1, HSPG2, NBPF3, KIAA1755, KPNA6, INSL5, DYNLT5, FRG1BP, BPI, RPRD1B, HMGB3P1, TP53INP2, AKR7A2, MIER1, DNAI4, SFPQ, RNF186, ADGRB2, ANKRD13C-DT, LRRC40,
LBP, TGM2, KLHDC7A, LRRC7, RPE65, DEPDC1, C1orf216, GSTM4, CLSPN, NCDN, ACSS2, KIAA0319L, MYH7B, MIR499A, MIR499B, GSS, HTR6, NBL1, ZBTB8B, PADI1, TMCO4, IGSF21, HDAC1, CDA, ACTL8,
RSRP1, CSMD2-AS1, PUM1, HMGB4, DCDC2B, CCDC28B, EIF3I, IQCC, FAM167B, TMEM234, MTMR9LP, TXLNA, ERG, LOC100507634, MIR3117, SDHB, SLC66A1, CPLANE2, ARHGEF19, NCOA6, C1orf94, TMEM50A, MICOS10, MICOS10-NBL1, MIR3671,
MIR101-1, USP24, PADI2, UBR4, TMEM39B, LIPC, EMC1, AKR7A3, MRTO4, LOC100506730, RAVER2, DNAJC6, ATG4C, PIGU, ANGPTL3, EFCAB7, KHDRBS1, ANKRD13C, SPATA21, AK4, CTH, MIR4695, ALDH4A1, TAS1R2, MIR1262,
DIRAS3, WLS, TFAP2E, PSMB2, AGO4, ZMYM4, GPX7, MIR4794, FNDC5, S100PBP, ARHGEF10L, DMRTA2, SNORA71C, SNORA71B, SNORA71A, SNORA71E, SNORA60, SNHG17, SNHG11, SNORA71D, TSLIG1, RNF11, C1orf185, GGT7, GJB5,
GJB4, AKR7L, EPS15, GADD45A, NHSL3, YARS1, RBBP4, SYNC, SHISAL2A, DOCK7, USP1, GNG12, BSND, TMEM61, MIR4426, PCSK9, SRSF11, L1TD1, SPOCD1, LEPROT, KANK4, RALGAPB, NECAP2, MIR3605, SZRD1,
ORC1, PRPF38A, CC2D1B, OSBPL9, ZBTB8A, PAX7, AGO1, GNG12-AS1, CACHD1, HPCA, TMEM54, SGIP1, TRIM62, AK2, AZIN2, COA7, ZYG11B, GJB3, GJA4, PDE4B, ZYG11A, TRABD2B, FBXO42, ZFYVE9, CDKN2C,
TTC39A, NRDC, MIR761, CYP4A11, CAPZB, TEKT2, COL8A2, ADPRS, ZNF362, EPHA2, ZMYM1, TMEM35B, LOC653160, CYP4X1, TM2D1, PHC2, ZSCAN20, TUT4, PTP4A2, ROR1, DMRTB1, CSMD2, RNF19B, SLC25A3P1, PADI3,
AGO3, HYMAI, PLAGL1, LTV1, ZC2HC1B, ZBTB17, SPEN, ECHDC2, PODN, DSN1, SRARP, TXNDC12, BTF3L4, KTI12, RAB3B, CYP4Z2P, CYP4B1, SPEN-AS1, MAP7D1, TRAPPC3, WASF2, SLC1A7, CYP4A22, CYP4Z1, ZMYM6,
RAB5IF, SLA2, TGIF2-RAB5IF, TGIF2, MYL9, FOXE3, FOXD2-AS1, FOXD2, CMPK1, IFFO2, NDRG3, DHCR24, TAL1, PDZK1IP1, LINC00853, STIL, PHACTR2, ELAVL4, MTCL2, FAAHP1, SCP2, MFAP2, SLC5A9, SKINT1L, PRKAA2,
PLPP3, GLB1L2, COL18A1, TEX38, EFCAB14-AS1, EFCAB14, DAZ1, MAGOH, CZIB, CPT2, NTM, UBE2U, ATP13A2, DLGAP3, SMIM12, HSPB7, ATPAF1, NDC1, BPIFA2, TACSTD2, OMA1, C8B, MIR5095, BEND5, BPIFB2,
BPIFB6, FYB2, KNCN, BPIFA3, MKNK1-AS1, DMBX1, MKNK1, MOB3C, BPIFA1, MAPRE1, BPIFA4P, LOC100507564, DNMT3B, NSUN4, FAAH, CSF3R, BPIFB3, BPIFB4, CROCCP3, TMEM69, JAK1, FAM131C, CLCNKB, MYSM1, HPDL,
MUTYH, TOE1, CLCNKA, HSD52, LRP8, NFIA, NASP, CCDC17, RPS15AP10, GPBP1L1, MMACHC, PRDX1, CCDC163, C8A, BPIFB1, UQCRHL, MIR4755, DIO1, ROMO1, IFT25, UQCRH, TSPAN1, LRRC41, LURAP1, POMGNT1,
RAD54L, MIR4711, CYP2J2, HOOK1, C1orf87, TMPRSS15, CDK5RAP1, EVA1B, MNMIP1, JUN, LINC01144, TESK2, JUN-DT, TMEM51-AS1, SPAG4, YIPF1, CPNE1, AAR2, RBM12, EIF2S2, CTRC, CASP9, CELA2B, CELA2A, ZNF341,
EFHD2, GLIS1, CHMP4B, AKR1A1, MIR4255, COMMD7, UROD, HECTD3, BASP1P1, ZSWIM5, STK40, DAB1, FAF1, C20orf144, NECAB3, E2F1, ACTL10, SUN5, KLHL27, SLC25A34, FBLIM1, TMEM82, LINC03147, ZDHHC20, MICU2,
SKA3, SAP18, LINC00339, LOC400736, LINC00424, PDPN, PRDM2, CBFA2T2, LINC01134, THRAP3, MRPL57, LSM10, MRPS15, MIPEPP3, SNTA1, TMEM53, MIR5584, RNU6-67P, LEPR, ACOT11, RALY, NFS1, SMIM1, GFOD3P, CCDC27,
LRRC47, DFFB, C1orf174, CEP104, AGMAT, DNAJC16, FER1L4, NORAD, GRIK3, EPB41L1, EIF2B3, PRAMEF16, CYB5R5, MRPL37, MIR4781, CDCP2, TTC4, FGF9, SCAND1, LOC149950, LRRC38, C20orf203, CELA3A, C21orf91, LOC284661,
LETR1, LINC00924, ERGIC3, RBM39, OSCP1, KIF2C, SNORD46, SNORD55, BEST4, SNORD38B, SNORD38A, RPS8, DYNLT4, BTBD19, PLK3, TMEM59, LDLRAD1, CDC42, PTCH2, WRAP73, TPRG1L, TP73, DDI2, RNF220, CHODL,
C21orf91-OT1, LATS2, ZC3H12A, MIR5581, MEAF6, MROH7, MROH7-TTC4, LINC01346, TCEANC2, SSBP3, PRAMEF17, MIRLET7C, MIR99A, XPO4, MIR4689, ASB17, AJAP1, DFFA, CORT, CENPS-CORT, CENPS, CNBD2, PRAMEF14, PRAMEF15, PRAMEF9,
FAM151A, KLF17, ARMH1, PARS2, LITATS1, DLGAP4, MIR551A, SLC44A5, MIR4417, IFI44, IFI44L, PTGFR, H1-2, TARDBP, MASP2, CIROZ, RBP7, VAMP3, UTS2, PER3, PRAMEF1, CFAP107, PRAMEF12, RSPO1, SNIP1,
DNALI1, MIR4499, ZSCAN5A, PPCS, EIF6, DMAP1, SACK1C, MMP24, ERI3, PRAMEF19, LOC391003, LINC01549, ACOT7, ANGPTL7, MTOR-AS1, UBIAD1

Low copy number (407):
TECRL, MIEF1, LINC00840, MEF2C, LOC100506472, MGAT3, TAB1, OTUD4, LINC01270, IFNA4, IFNA21, HACD4, IFNB1, IFNW1, DOCK8-AS1, IFNA5, KLHL9, IFNA6, IFNA2, IFNA13, FOXD4, DMRT1, DMRT2, DMRT3, CAP2,
SLC13A4, NSDHL, COMMD1, PISD, DEPDC5, SPMIP4, GTF2A1L, STON1-GTF2A1L, IFNA8, IFNA1, PGBD1, IFNE, MIR31, GCNT1, SFI1, PRR14L, IFNA17, PML, ERC1, ZNG1A, ADGRL3, LRMDA, RAD51L3-RFFL, RFFL, KANK1,
SYNGR1, EIF4ENIF1, IFNA14, DOCK8, MIR4458HG, SIRPB1, SUMO1P1, ZNF217, CBFA2T3, OTOAP1, PTPN11, SPOCK1, PFDN4, DMRTA1, IFNA22P, MC3R, PSD2, SALL4, ZFP64, AKNAD1, DHRS4L2, C7, CIMIP1, MIR3194, DPM1,
KCNG1, MOCS3, MIR645, BCAS4, RIPOR3, PARD6B, FAM209B, FAM209A, GCNT7, RTF2, CSTF1, AURKA, CASS4, MIMS2, CDKN2A-AS1, LINC01239, PPP4R1L, TFAP2C, SPO11, MTRNR2L3, ZBP1, CBLN4, ADNP, DOK5, RBM38,
CYP24A1, MIR4532, PMEPA1, PCK1, CTCFL, LRRCC1, LRP2, GNAS, GNAS-AS1, MIR296, MIR298, MIR4325, CEBPB, SPATA2, TRERNA1, UBE2V1, PEDS1, PEDS1-UBE2V1, BEND3P3, HELZ2, RAE1, TCEA2, LKAAEAR1, RGS19, SOX18,
C20orf204, MIR941-4, MIR941-1, MIR941-3, MIR941-2, STX16, STX16-NPEPL1, NPEPL1, PRPF6, MIR647, MIR1914, SAMD10, UCKL1, UCKL1-AS1, ZNF512B, ABHD16B, TPD52L2, RAB22A, BMP7, LOC100506384, FAM138A, NELFCD, NPBWR2, OPRL1, FNDC11,
SRMS, PTK6, STMN3, PPDPF, RNF114, GOLGA6L4, APCDD1L, TNFRSF6B, ZGPAT, SLC2A4RG, LIME1, SNORD12, SNORD12C, SNORD12B, ZFAS1, LOC390705, PPP1R3D, FAM217B, SYCP2, ATP9A, EDN3, CTSZ, ATP5F1E, ZNF831, SLC9A8,
CDKN2A, LINC00494, EEF1A2, ARFGEF2, DNAJC5, VAPB, FOCAD, ARFRP1, MIR3147, ZNFX1, KCNB1, MIR646HG, CDH26, PRELID3B, SLMO2-ATP5E, TUBB1, PTPN1, RTEL1, RTEL1-TNFRSF6B, COL20A1, ARFGAP1, MIR4326, MIR124-3, FLJ16779, CHRNA4,
NKAIN4, MIR3196, YTHDF1, BIRC7, TSHZ2, KCNQ2, DDX27, B4GALT5, CSE1L, LINC00029, LINC01056, UBE2Q2P16, MRGBP, OGFR, NFATC2, ELAVL2, KCNK15, CCN5, MIR3646, TTPAL, CCDC144BP, FAM106A, MIR133A2, SLCO4A1-AS1, SLCO4A1,
DPH3P1, COL9A3, TCFL5, NCOA3, LOC100131496, LINC01260, PKIG, SERINC3, APCDD1L-DT, BHLHE23, OSER1-DT, GDAP1L1, FITM2, UGT2B28, R3HDML, OSER1, SNAI1, PREX1, ASAH2, GID8, SLC17A9, MIR3616, STAU1, ZMYND8, PTGIS,
RIMS4, LINC00659, SMG1P3, SLC7A5P2, CRMA, MIR1-1, GUSBP10, SLC2A10, TP53RK, DIDO1, SLC35H1, ELMO2, MKRN7P, ZNF334, CDH22, SLC12A5, ZNF663P, OCSTAMP, NCOA5, CD40, MOXD1, JPH2, MIR1-1HG, SULF2, HNF4A,
FZD1, ADA, PCMTD2, WFDC12, KCNS1, WFDC5, YWHAB, STK4, PI3, SEMG2, WFDC9, WFDC10A, WFDC11, WFDC6, EPPIN, EPPIN-WFDC6, SPINT3, WFDC13, WFDC10B, SLPI, RBPJL, SDC4, TP53TG5, SYS1, UBE2C,
TNNC2, LOC100506085, L3MBTL1, SRSF6, MYBL2, SLC13A3, SACK1D, LOC100130849, PPP1R16B, CTSA, PCIF1, PLTP, SNX21, MMP9, STK4-DT, PABPC1L, SEMG1, WFDC2, PIGT, MATN4, CCT6A, SNORA15, FKBP9P1, PSPH, LOC440300,
GOLGA2P7, IFT52, GTSF1L, TOX2, DHX35, ZNF479, SLC8A1-AS1, DPY19L2P4, SFTPA1, NEURL2, ZSWIM1, SPATA25, WFDC3, DNTTIP1, ZSWIM3, ACOT8, ZNF335, CLDN12, TOMM34, LOC63930, CHCHD2, NUPR2, PHKG1, SUMF2, ZNF713,
MRPS17, NRG3, DUSP22, DNM1P41, GOLGA6L5P, STEAP1, LOC339568, USP32P2, MOCS2, LOC257396, DBNDD2, LPIN3, EMILIN3, VOPP1, TANC2, STEAP2, DKFZp434L192, MIR4756, SYS1-DBNDD2, MAFB, MIR31HG, SEPTIN14, PLCG1, NIPSNAP2, TP53TG3D,
ZNF716, EGFR-AS1, SEC61G, CFAP69, LOC650226, STK32B, ZHX3, TOP1, LINC01446, HPVC1, PHACTR3, VAV3, VSTM2A, VSTM2A-OT1, NTSR1, LGALS9C, GTPBP10, FOXP1, LRIG1, SGK2, SPINT4, POM121L12, LANCL2, EGFR, SCAPER,
POU6F2-AS1, WFDC8, CFAP144P1, SCGB1A1, MIR4267, YAE1, LOC646999

Gene list: HEL9217
